Set: toxic pneumonitis
Species: Homo sapiens
Database: Harmonizome dataset DISEASES Text-mining Gene-Disease Association Evidence Scores
Description: A pneumonia that is an acute inflammation of the lungs induced by inhalation of metal fumes or toxic gases and vapors. It is a sentinel health event (occupational) associated with exposure to ammonia (refrigeration, fertilizer, and oil refining industries), chlorine (alkali and bleach industries), nitrogen oxides (silo fillers, arc welders, and nitric acid industry), sulfur dioxide (paper, refrigeration, and oil refining industries), cadmium (processors and cadmium smelters), trimellitic anhydride (plastics and organic chemical synthesis), and vanadium pentoxide (boilermakers). The two types of pulmonary agents are central and peripheral. Central pulmonary agents, for example, ammonia, are water soluble irritants that injure the upper airways. Peripheral pulmonary agents, for example, phosgene, NOx, and PFIB, are slightly water soluble irritants that injure the alveolar-capillary membranes. Chlorine has both central and peripheral effects. (Human Disease Ontology, DOID_551)
Set type: disease
Association: gene-disease associations from automated text-mining of biomedical literature
Measurement: association by text-mining

Genes (16):
LBP ANO1 SFTPB SCGB1A1 H2AC20 H2AC18 H2AC19 MLN SELL GUSB SELE IL1A FGF2 TLR4 CCL2 GOT1
